# thiolester hydrolase activity

Organism: Mus musculus
Source: Gene Ontology annotations
Aspect: molecular function
Evidence codes: IBA biological aspect of ancestor; IDA direct assay; IEA electronic annotation; ISO sequence orthology; ISS sequence or structural similarity

Catalysis of the reaction: RCO-SR' + H2O = RCOOH + HSR'. This reaction is the hydrolysis of a thiolester bond, an ester formed from a carboxylic acid and a thiol (i.e., RCO-SR'), such as that found in acetyl-coenzyme A.

Genes annotated directly (4):
- Ppt2 (palmitoyl-protein thioesterase 2): enables, ISS; IEA; ISO
- Aldh6a1 (aldehyde dehydrogenase family 6, subfamily A1): enables, ISO
- Pnkd (paroxysmal nonkinesiogenic dyskinesia): enables, IBA
- Ptprt (protein tyrosine phosphatase receptor type T): enables, IDA PMID:16973135

Genes annotated directly: enables, IEA (12):
- Acot6 (acyl-CoA thioesterase 6)
- Acnat2 (acyl-coenzyme A amino acid N-acyltransferase 2)
- Baat (bile acid-Coenzyme A: amino acid N-acyltransferase)
- Acot3 (acyl-CoA thioesterase 3)
- Acnat1 (acyl-coenzyme A amino acid N-acyltransferase 1)
- Acot7 (acyl-CoA thioesterase 7)
- Acot2 (acyl-CoA thioesterase 2)
- Acot4 (acyl-CoA thioesterase 4)
- Acot1 (acyl-CoA thioesterase 1)
- Acot12 (acyl-CoA thioesterase 12)
- Acot11 (acyl-CoA thioesterase 11)
- Acot5 (acyl-CoA thioesterase 5)

Further genes annotated to more specific terms (37):
- Abcd1 (ATP-binding cassette, sub-family D member 1)
- Abcd2 (ATP-binding cassette, sub-family D member 2)
- Abcd3 (ATP-binding cassette, sub-family D member 3)
- Abhd10 (abhydrolase domain containing 10)
- Abhd12 (abhydrolase domain containing 12)
- Abhd13 (abhydrolase domain containing 13)
- Abhd17a (abhydrolase domain containing 17A)
- Abhd17b (abhydrolase domain containing 17B)
- Abhd17c (abhydrolase domain containing 17C)
- Acaa2 (acetyl-CoA acyltransferase 2)
- Acat3 (acetyl-Coenzyme A acetyltransferase 3)
- Acot10 (acyl-CoA thioesterase 10)
- Acot13 (acyl-CoA thioesterase 13)
- Acot8 (acyl-CoA thioesterase 8)
- Acot9 (acyl-CoA thioesterase 9)
- Acsbg2 (acyl-CoA synthetase bubblegum family member 2)
- Cln5 (ceroid-lipofuscinosis, neuronal 5)
- Clybl (citrate lyase beta like)
- Cpt1c (carnitine palmitoyltransferase 1c)
- Desi1 (desumoylating isopeptidase 1)
- Desi2 (desumoylating isopeptidase 2)
- Esd (esterase D/formylglutathione hydrolase)
- Fasn (fatty acid synthase)
- Hadha (hydroxyacyl-CoA dehydrogenase trifunctional multienzyme complex subunit alpha)
- Hagh (hydroxyacyl glutathione hydrolase)
- Haghl (hydroxyacylglutathione hydrolase-like)
- Hibch (3-hydroxyisobutyryl-Coenzyme A hydrolase)
- Hnf4a (hepatic nuclear factor 4, alpha)
- Lypla1 (lysophospholipase 1)
- Lypla2 (lysophospholipase 2)
- Lyplal1 (lysophospholipase-like 1)
- Mblac2 (metallo-beta-lactamase domain containing 2)
- Olah (oleoyl-ACP hydrolase)
- Pla2g6 (phospholipase A2, group VI)
- Ppt1 (palmitoyl-protein thioesterase 1)
- Them4 (thioesterase superfamily member 4)
- Them5 (thioesterase superfamily member 5)

Identifier: GO:0016790
Synonyms: thiolesterase activity
Parent terms: is a hydrolase activity, acting on ester bonds
Child terms with annotated genes: hydroxyacylglutathione hydrolase activity (3); palmitoyl-(protein) hydrolase activity (14); acyl-CoA hydrolase activity (36); fatty acyl-[ACP] hydrolase activity (2); S-formylglutathione hydrolase activity (1)
